Organism: Schizosaccharomyces pombe
Source: Gene Ontology annotations
Aspect: molecular function
Evidence codes: EXP inferred from experiment; IBA biological aspect of ancestor; IDA direct assay; IEA electronic annotation; IMP mutant phenotype; ISS sequence or structural similarity; TAS traceable author statement

Genes annotated directly (7):
- ubc13 (ubiquitin-conjugating enzyme Ubc13): enables, IDA PMID:16641370; EXP PMID:35011726; IEA; IBA
- ubc4 (ubiquitin-conjugating enzyme Ubc4): enables, IMP PMID:12724408; IMP (has input san1; part of ubiquitin-dependent protein catabolic process) PMID:21324894; IDA PMID:25165823; IDA PMID:25918164; 4 more
- ubc11 (ubiquitin-conjugating enzyme E2-C Ubc11): enables, IMP PMID:12724408; IMP (part of protein catabolic process; part of mitotic spindle checkpoint signaling) PMID:23442800; IDA PMID:9154838; IEA; 1 more
- ubc14: enables, IEA; ISS; IBA
- mms2 (ubiquitin-conjugating enzyme Mms2): enables, IDA PMID:16641370; EXP PMID:35011726
- rhp6 (ubiquitin-conjugating enzyme E2 2): enables, IDA PMID:16096059; IMP (has input brl1) PMID:17363370; IMP (has input brl2) PMID:17363370; IMP PMID:23209828; 3 more
- ubc7 (ubiquitin-conjugating enzyme Ubc7): enables, TAS (has input hrd1) PMID:19520858; IDA PMID:9154838; IEA; IBA

Genes annotated directly: enables, IEA; IBA (5):
ubc8, ubc15, ubc6, ubc1, ubc16

GO term: ubiquitin conjugating enzyme activity
Isoenergetic transfer of ubiquitin from one protein to another via the reaction X-ubiquitin + Y = Y-ubiquitin + X, where both the X-ubiquitin and Y-ubiquitin linkages are thioester bonds between the C-terminal glycine of ubiquitin and a sulfhydryl side group of a cysteine residue.
Identifier: GO:0061631
Parent terms: is a ubiquitin-protein transferase activity; is a ubiquitin-like protein conjugating enzyme activity
